Organism: Homo sapiens
Source: Enrichr library PFOCR Pathways 2023
Set type: genes read from a pathway figure of a published paper
Resource: https://pfocr.wikipathways.org/

Genes (10):
DHPS DOHH MAT1A MYCN PAOX SAT1 SMOX SMS SMS-PS SRM

Set: PMC6290138 F2
Study: PMC6290138
